liver regeneration
Mus musculus, Gene Ontology annotations

The regrowth of lost or destroyed liver.

Identifier: GO:0097421
Parent terms: is a liver development; is a animal organ regeneration
Aspect: biological process
Evidence codes: IDA direct assay; IEA electronic annotation; IGI genetic interaction; IMP mutant phenotype; ISO sequence orthology

Genes annotated directly (10):
- Gli1 (GLI-Kruppel family member GLI1): acts upstream of or within, IMP PMID:23740243 | involved in, IEA
- Il6 (interleukin 6): involved in, IMP PMID:8910279; IEA
- Cebpb (CCAAT/enhancer binding protein beta): involved in, IMP PMID:9727068
- Ca3 (carbonic anhydrase 3): involved in, ISO; IEA
- Ccnd1 (cyclin D1): acts upstream of or within, IDA PMID:23740243
- Vtn (vitronectin): involved in, ISO; IEA
- Aurka (aurora kinase A): acts upstream of or within, ISO PMID:19435814
- Ezh2 (enhancer of zeste 2 polycomb repressive complex 2 subunit): acts upstream of or within, IGI with Ezh1 PMID:25477280 | involved in, IEA
- Sulf2 (sulfatase 2): acts upstream of or within, IMP PMID:23740243
- Ezh1 (enhancer of zeste 1 polycomb repressive complex 2 subunit): acts upstream of or within, IGI with Ezh2 PMID:25477280 | involved in, IEA

Genes annotated directly: involved in, IEA (23):
Slc7a5, Ucp2, Pcna, Srsf5, Tgfb1, Ihh, Csnk2a1, Cpt1a, Reg1, Il10, Rpl32, Gli3, Ptch1, Slc22a5, Serpina10, Ggt1, Rap1a, Tat, Slc22a4, Cldn1, Slco1a6, Rps15, Pnpt1

Genes annotated directly: involved in, ISO (4):
Egfr, Gfer, Hmox1, Itpr1
